Organism: Drosophila melanogaster
Source: FlyBase phenotype annotations (phenotypic class, or the anatomical structure affected)

Genes whose perturbation gives this phenotype (2):
- CrebB (Cyclic-AMP response element binding protein B): CrebB<Δ400> PMID:39093699
- Crtc (CREB-regulated transcription coactivator): Crtc<25-3> PMID:39093699

Phenotype: adult ostial pore
An obliquely oriented, laterally located slit in the wall of the adult heart. There are 5 pairs of these: 2 in the first (anterior-most) heart chamber, and one in each of the other chambers (Lehmacher et al., 2012).
Identifier: FBbt:00003161
Parent terms: is a ostial pore; part of adult ostium
